Organism: Homo sapiens
Source: miEAA, miRTarBase mature

microRNAs (37):
hsa-miR-498-5p hsa-miR-508-5p hsa-miR-7703 hsa-miR-23a-5p hsa-miR-6890-3p hsa-miR-515-5p hsa-miR-635 hsa-miR-4507 hsa-miR-6736-5p hsa-miR-6720-5p hsa-miR-3681-3p hsa-miR-216a-3p hsa-miR-128-3p hsa-miR-4793-3p hsa-miR-335-5p hsa-miR-6512-3p hsa-miR-4701-3p hsa-miR-519d-5p hsa-miR-6849-3p hsa-miR-873-3p hsa-miR-661 hsa-miR-5695 hsa-miR-1262 hsa-miR-6864-3p hsa-miR-6774-5p
hsa-miR-519e-5p hsa-miR-3672 hsa-miR-6839-3p hsa-miR-629-3p hsa-miR-4772-3p hsa-miR-1304-3p hsa-miR-6742-3p hsa-miR-23b-5p hsa-miR-3940-5p hsa-miR-766-3p hsa-miR-4284 hsa-miR-6776-5p

microRNA set: SERPING1
